Gene set: MDA-MB-231
Species: Homo sapiens
Database: Harmonizome dataset COSMIC Cell Line Gene Mutation Profiles
Set type: cell line
Association: gene-cell line associations by mutation of gene in cell line
Measurement: gene mutation by data aggregation

Genes (557):
ABCA3, ABCA4, ABCA5, ABCC1, ACAN, ACAT1, ACO1, ADAM29, ADAMTS12, ADAMTS16, ADAMTSL2, ADAMTSL4, ADGRA2, ADGRF1, ADGRG6, AGRN, AHNAK, AHRR, AICDA, AIRE, AKAP8L, ALAS2, ALG10, ALMS1, ALPK2,
ANK2, ANKRD30A, ANKRD34A, ANKRD6, ANKS3, APOBR, AQP2, AR, ARFGAP1, ARFGEF1, ARHGAP19, ASH2L, ASPM, ASTL, ATAD3B, ATF2, ATM, ATP11A, ATP13A1, ATP2C1, ATP7B, ATP8B2, ATP9A, ATRX, AVPR2,
AXIN2, B4GALT2, BACH2, BAHCC1, BAIAP2L2, BOD1L1, BRAF, BRWD1, BTN1A1, CACNA2D3, CAMSAP3, CAMTA1, CAND2, CAPN11, CAPN13, CASD1, CASP6, CASP8, CC2D1B, CCDC158, CCDC159, CCDC17, CCDC57, CCDC7, CCDC81,
CCDC82, CCNB1IP1, CD300LB, CD36, CD79A, CD8B, CDC25A, CDC42BPA, CDH2, CDHR1, CDON, CFLAR, CHD5, CLCN1, CLDN6, CLIC2, CLTCL1, CMTR2, CMYA5, CNGA1, CNIH4, CNTN4, COBL, COG5, COL4A2,
COL4A3, COL5A1, COL7A1, CPAP, CPE, CPT1B, CRB1, CREB3, CREB3L2, CREBZF, CRIPAK, CRTC3, CSMD1, CTHRC1, CUBN, CWC22, CWF19L2, DAB2, DACH2, DAND5, DCAF6, DCHS1, DCP1B, DDX60, DENND10,
DENND1B, DENND5B, DENND6B, DIO2, DIP2A, DMRT3, DNAAF3, DNAH1, DNAH17, DNAH3, DNAI1, DOCK8, DPEP3, DPP9, DPY19L4, DRC4, DROSHA, DSTYK, DYM, DYNC1I1, DYRK2, ECI1, EEF2, EGFR, EIF3D,
EIF4G2, EIF4G3, EMB, EPHA3, EPHB4, EPS15L1, EVX1, EXT2, EXTL3, FANK1, FARP2, FASTKD1, FAT2, FAT3, FBXO43, FBXO44, FCGBP, FCGR2B, FCHO1, FER1L6, FGD3, FILIP1, FRY, FSTL5, FYN,
FZD6, GAK, GAS7, GCNT7, GFRA2, GJB3, GLG1, GNAS, GNL1, GPX6, GRIK5, GRM3, GTF2B, GTF2IRD1, GTF3C1, GYPB, H2BC10, H2BW1, HAUS3, HCLS1, HEATR1, HELZ, HERC1, HERC5, HKDC1,
HLA-C, HLA-G, HNRNPL, HOOK2, HOXD13, IBTK, IDUA, IGSF3, IL33R, IQGAP1, IRF2BP2, IRS4, ITGA2B, ITGAM, ITIH1, ITIH5, ITPR1, JAKMIP2, JAKMIP3, JDP2, KALRN, KARS1, KCNG3, KCNH1, KCNH5,
KIAA0825, KIAA1328, KIF14, KIF15, KIF16B, KIF21B, KLHL14, KLHL25, KLHL34, KLHL5, KLK9, KMT2A, KRABD5, KRAS, KRIT1, KRT16, KRTAP10-2, KRTAP24-1, KRTAP5-2, KSR2, LAMA3, LAMA4, LAMB1, LBR, LGSN,
LIN54, LOC390956, LONP1, LRIG2, LRP1B, LRRTM1, LRTOMT, LUM, LUZP4, LYPD2, MAGI1, MAMSTR, MAP3K9, MAP7D3, MAP9, MAST4, MBNL2, MEGF9, METTL23, MFHAS1, MGAM, MIOX, MLIP, MMP1, MMP25,
MMS19, MOG, MORC3, MPG, MS4A3, MSH3, MSH4, MSR1, MST1R, MTBP, MTREX, MUC12, MUC16, MUC21, MUC4, MUM1, MYCL, MYH4, MYH7, MYO15A, MYO18B, MYO1G, MYOM1, MYT1L, N4BP2L2,
NBEA, NBEAL2, NCAPD3, NCEH1, NCF2, NDUFV2, NEB, NEDD4L, NELFA, NF1, NF2, NHERF1, NHERF4, NIPBL, NLRC3, NLRP11, NLRP5, NLRP9, NOTCH3, NOTCH4, NOX3, NPDC1, NR1D2, NRXN2, NUCB2,
NUP210L, NUP58, OBSCN, ODAM, ODF2L, OLFML3, OR13D1, OR1E2, OR2L1P, OR2M2, OR2T4, OR2Y1, OR2Z1, OR4D5, OR4N4, OR51D1, OR52H1, OR56A4, OR5F1, OR5H6, OR5J2, OR6P1, PACS2, PAK1IP1, PANX1,
PARP8, PBRM1, PCDH15, PCSK7, PDE4DIP, PDGFRA, PDS5A, PEG3, PER1, PIEZO1, PIGO, PKD1L3, PKDREJ, PLA2R1, PLCH1, PLXNA4, PNKP, PNPLA8, POLR1E, PPAN, PPAN-P2RY11, PPDPF, PPP1R12B, PRB4, PRDM2,
PRKCQ, PRKDC, PRM2, PROM2, PRR23C, PSAT1, PSD2, PSG11, PSMC3, PTBP1, PTH2R, PTPN6, PXYLP1, QRFPR, RAI1, RBL1, RECQL, REST, REXO4, RFX2, RGS5, RHCE, RHOBTB1, RIN1, RMDN1,
RNF19A, ROBO1, ROBO2, RPP40, RPS6KL1, RTN4, RTP1, RTTN, RXFP1, SACK1E, SACS, SAGE1, SBF1, SBNO2, SCAPER, SCGB2A2, SCN2A, SCN3A, SDK1, SDK2, SEC16A, SEC23A, SEC24D, SEL1L2, SEMA6B,
SEMA6C, SEMA6D, SENP5, SEPTIN7, SHD, SHKBP1, SI, SIRPA, SLC11A1, SLC17A5, SLC22A20P, SLC22A9, SLC24A2, SLC27A1, SLC2A9, SLC38A10, SLC45A3, SLC6A18, SLC7A8, SLC9A3, SLC9A6, SLITRK1, SLITRK5, SMARCAD1, SMC2,
SMG1, SMTNL1, SNAP47, SNRPB, SNRPC, SNX31, SORL1, SP4, SPACA3, SPATA18, SPATA2, SPATA31D1, SPATA31D4, SPEG, SPHKAP, SPINK5, SRRM2, SRRM3, STAG3L4, STARD7, STK36, STK38, STT3A, SULF2, SYNE2,
SYTL2, TAF1, TARS3, TBL3, TCEA1, TCF25, TCFL5, TDRD10, TECRL, TEKT5, THSD7B, TIE1, TJP1, TKTL1, TLN1, TM9SF1, TMEM135, TMEM70, TMEM87A, TMPRSS13, TMPRSS15, TMPRSS2, TMUB1, TNFRSF1B, TNFRSF21,
TP53, TPSG1, TRAPPC6A, TREML1, TRHDE, TRIM7, TRIO, TSEN54, TSHZ3, TSPO2, TTC23, TTLL9, TTN, TUBB8, UBFD1, UFSP2, UGT2B7, ULK2, UNC13A, UNC13C, UQCRC1, USH2A, USP28, VCX2, VWA5A,
WAS, WDR3, WDR49, WDR81, WFIKKN2, WHR1, WNK1, WNK2, ZBTB1, ZBTB49, ZBTB6, ZCCHC17, ZCCHC7, ZIM2, ZIM3, ZNF169, ZNF239, ZNF282, ZNF318, ZNF335, ZNF423, ZNF438, ZNF493, ZNF618, ZNF687,
ZNF695, ZNF703, ZNF750, ZNF845, ZNF98, ZNF99, ZRANB3
